Transcription factor: Pabp2
Species: Drosophila melanogaster
Database: TransmiR v3, ChIP-seq

Level 1: binding at a predicted promoter (120):
dme-bantam, dme-let-7, dme-mir-1, dme-mir-10, dme-mir-100, dme-mir-1001, dme-mir-1003, dme-mir-1004, dme-mir-1005, dme-mir-1006, dme-mir-1008, dme-mir-1009, dme-mir-1011, dme-mir-1014, dme-mir-10404, dme-mir-12, dme-mir-124, dme-mir-125, dme-mir-137, dme-mir-190, dme-mir-210, dme-mir-219, dme-mir-2279, dme-mir-2280, dme-mir-2281,
dme-mir-2282, dme-mir-2283, dme-mir-2493, dme-mir-2495, dme-mir-2499, dme-mir-252, dme-mir-276a, dme-mir-281-1, dme-mir-281-2, dme-mir-283, dme-mir-284, dme-mir-286, dme-mir-287, dme-mir-288, dme-mir-2a-1, dme-mir-2a-2, dme-mir-2b-1, dme-mir-2b-2, dme-mir-3, dme-mir-304, dme-mir-306, dme-mir-307a, dme-mir-308, dme-mir-309, dme-mir-314,
dme-mir-316, dme-mir-31a, dme-mir-31b, dme-mir-3642, dme-mir-4, dme-mir-4909, dme-mir-4914, dme-mir-4916, dme-mir-4918, dme-mir-4919, dme-mir-4941, dme-mir-4945, dme-mir-4946, dme-mir-4952, dme-mir-4954, dme-mir-4955, dme-mir-4956, dme-mir-4958, dme-mir-4962, dme-mir-4963, dme-mir-4964, dme-mir-4965, dme-mir-4966, dme-mir-4967, dme-mir-4968,
dme-mir-4969, dme-mir-4970, dme-mir-4972, dme-mir-4975, dme-mir-4977, dme-mir-4978, dme-mir-4979, dme-mir-4982, dme-mir-4983, dme-mir-4985, dme-mir-4986, dme-mir-5, dme-mir-6-1, dme-mir-6-2, dme-mir-6-3, dme-mir-7, dme-mir-79, dme-mir-8, dme-mir-929, dme-mir-92a, dme-mir-92b, dme-mir-9373, dme-mir-9375, dme-mir-9376, dme-mir-9378,
dme-mir-9384, dme-mir-954, dme-mir-956, dme-mir-966, dme-mir-970, dme-mir-971, dme-mir-975, dme-mir-976, dme-mir-977, dme-mir-981, dme-mir-986, dme-mir-987, dme-mir-988, dme-mir-989, dme-mir-997, dme-mir-999, dme-mir-9a, dme-mir-9b, dme-mir-9c, dme-mir-iab-8
